Relations of Homo sapiens KCNJ16 in curated interaction databases, through Pathway Commons

KCNJ16 interacts with KCNJ10 (IntAct/HPRD) [PMID 12456399, 24561201]; KCNJ15 (HPRD) [PMID 11306656]; KCNJ2 (HPRD) [PMID 11240146]; NEDD4 (BioGRID) [PMID 29897283]; PDGFRB (IntAct) [PMID 31585087]; PTPRA (IntAct) [PMID 31585087].